Organism: Homo sapiens
Source: Rat Genome Database disease ontology annotations
Evidence codes: IAGP association of genotype and phenotype

Genes annotated directly (1):
- AGBL1 (AGBL carboxypeptidase 1): IAGP from ClinVar; IAGP from OMIM; IAGP from ClinVar PMID:25741868

Disease: Corneal Dystrophy, Fuchs Endothelial, 8
Identifier: DOID:9007217
Synonyms: AGBL1-RELATED CONDITION; FECD8
Parent terms: is a Fuchs' endothelial dystrophy
